metallocarboxypeptidase activity
Nakaseomyces glabratus CBS 138, Gene Ontology annotations

Catalysis of the hydrolysis of a single C-terminal amino acid residue from a polypeptide chain by a mechanism in which water acts as a nucleophile, one or two metal ions hold the water molecule in place, and charged amino acid side chains are ligands for the metal ions.

Identifier: GO:0004181
Parent terms: is a carboxypeptidase activity; is a metalloexopeptidase activity
Aspect: molecular function
Evidence codes: IEA electronic annotation

Genes annotated directly (2):
- CAGL0G06072g: enables, IEA
- CAGL0C00319g: enables, IEA
